muscle tendon junction
Macaca mulatta, Gene Ontology annotations

A cell-substrate junction found at the terminal anchorage site of skeletal muscle cells to tendons.

Identifier: GO:0005927
Synonyms: myotendinous junction
Parent terms: is a cell-substrate junction
Aspect: cellular component
Evidence codes: IBA biological aspect of ancestor; IEA electronic annotation

Genes annotated directly (4):
- CIB2 (calcium and integrin binding family member 2): located in, IEA
- HMCN1 (hemicentin 1): located in, IEA
- NRAP (nebulin related anchoring protein): located in, IEA
- SMPX (small muscle protein X-linked): is active in, IBA | located in, IEA
